# Recurrent Hepatocellular Carcinoma

Organism: Homo sapiens
Source: DisGeNET, all sources
Class: Neoplastic Process

Score below 0.1, mostly text-mined (12):
AFP, TP53, ANGPT2, CTNNB1, FBN2, HSPA4, KRT5, ZNF148, SMUG1, GGTLC1, LOC102724197, LOC110806263

UMLS: C0861876
